Organism: Homo sapiens
Source: Harmonizome dataset GeneRIF Biological Term Annotations
Set type: biological term
Association: gene-biological term associations from literature-supported statements describing functions of genes
Measurement: association by literature curation

Genes (176):
KIT, PRMT1, BCL2L1, E2F3, MYC, ABL1, AFF1, BCR, PAX5, IKZF2, CBFB, DAZAP1, TCF3, WNT16, SRSF1, MTOR, CELF1, MIR16-1, ARHGAP26, CSF1R, BCL11A, CHMP5, TLX1, DNMT3A, CSF1,
KLF4, FLT3LG, LDB1, MEIS2, BCL11B, RARA, CTR9, MIR142, NOTCH1, MEF2D, TCF12, TOP2B, MDM2, JAK3, CRABP1, SON, CRLF2, IKZF1, GATA2, KAT5, PIK3R1, BIRC5, NR4A3, KMT2A, CDX2,
MERTK, URGCP, CREM, PBX3, DACH1, CD44, PPARG, HLF, BCL2A1, IDH1, STIL, MIR3151, MAP3K1, NUP98, ITGB3, RUNX3, GPR132, NF1, ETV6, KITLG, CDK6, STAT1, PLEK, CSF3R, HOXA9,
NCOR2, PTCRA, STAT5A, SH3GL1, BAALC, ROR1, MIR15A, TAL1, DOT1L, LMO2, JAK1, RASGRP4, PIM1, ROR2, SPIB, PTPN6, TFAP2A, CEBPE, FLT3, RUNX1, MIR193A, HOXA7, EVI5, HRAS, MYH11,
BTG1, HOXC13, AHR, ID2, GATA1, EHMT2, PRDM16, STAT5B, NPM1, MPO, HNRNPA1, CDKN1A, BCL2, MYB, NOTCH3, XIAP, NUP214, ASXL1, SALL4, NRAS, BMI1, U2AF1, HHEX, BECN1, SP1,
RAE1, WNT5A, GPHN, PTPN11, ELF4, ZBTB16, PBX1, WT1, IDH2, NR4A1, MEIS1, MEN1, PML, HMGA1, STAT3, PAF1, EP300, CBX8, GFI1, TERT, KDM3B, IL7R, LYL1, VEGFA, CDKN2A,
MSI2, TP53, TRIB1, DLEU2, RUNX1T1, NCOR1, PITX1, VSX2, SELP, JAK2, MECOM, EZH2, ELANE, CBX4, EIF4E, SPP1, MCL1, CEBPZ, PICALM, FMNL1, ANXA1, LMO1, RASGRP1, NKX2-5, ANKS1B,
DEK

Set: leukemogenesis
